Set: ADCY10
Species: Homo sapiens
Database: Harmonizome dataset Pathway Commons Protein-Protein Interactions
Description: adenylate cyclase 10 (soluble). The protein encoded by this gene belongs to a distinct class of adenylyl cyclases that is soluble and insensitive to G protein or forskolin regulation. Activity of this protein is regulated by bicarbonate. Variation at this gene has been observed in patients with absorptive hypercalciuria. Alternatively spliced transcript variants encoding different isoforms have been observed. There is a pseudogene of this gene on chromosome 6. [provided by RefSeq, Jul 2014] (NCBI Entrez Gene Database, 55811)
Link: http://www.ncbi.nlm.nih.gov/gene/55811
Set type: interacting protein
Association: protein-protein associations from low-throughput or high-throughput protein-protein interaction data
Measurement: association by data aggregation

Genes (28):
- AKAP5 (A-kinase anchoring protein 5)
- GNAI1 (G protein subunit alpha i1)
- GNAI2 (G protein subunit alpha i2)
- GNAI3 (G protein subunit alpha i3)
- GNAO1 (G protein subunit alpha o1)
- GNAS (GNAS complex locus)
- GNAT1 (G protein subunit alpha transducin 1)
- GNAT2 (G protein subunit alpha transducin 2)
- GNGT2 (G protein subunit gamma transducin 2)
- HCN1 (hyperpolarization activated cyclic nucleotide gated potassium channel 1)
- HCN2 (hyperpolarization activated cyclic nucleotide gated potassium and sodium channel 2)
- HCN3 (hyperpolarization activated cyclic nucleotide gated potassium channel 3)
- HCN4 (hyperpolarization activated cyclic nucleotide gated potassium channel 4)
- HNF1A (HNF1 homeobox A)
- HNF4A (hepatocyte nuclear factor 4 alpha)
- IQGAP1 (IQ motif containing GTPase activating protein 1)
- PRKACA (protein kinase cAMP-activated catalytic subunit alpha)
- PRKACB (protein kinase cAMP-activated catalytic subunit beta)
- PRKACG (protein kinase cAMP-activated catalytic subunit gamma)
- PRKAR1A (protein kinase cAMP-dependent type I regulatory subunit alpha)
- PRKAR1B (protein kinase cAMP-dependent type I regulatory subunit beta)
- PRKAR2A (protein kinase cAMP-dependent type II regulatory subunit alpha)
- PRKAR2B (protein kinase cAMP-dependent type II regulatory subunit beta)
- PRKX (protein kinase cAMP-dependent X-linked catalytic subunit)
- PTGIR (prostaglandin I2 receptor)
- RAPGEF3 (Rap guanine nucleotide exchange factor 3)
- RAPGEF4 (Rap guanine nucleotide exchange factor 4)
- SSTR5 (somatostatin receptor 5)
